Organism: Homo sapiens
Source: Enrichr library lncHUB lncRNA Co-Expression
Set type: genes whose expression correlates most with the named gene across public RNA-seq samples
Resource: https://amp.pharm.mssm.edu/lnchub/

Genes (100):
MAPK8IP1, PCDHGA2, TUBB2A, CCDC136, ACYP2, PCDHGB2, CDH10, GNAO1, ELAVL3, PCDHGA9, POMT1, SCRG1, FEZ1, BMERB1, PCDHGA3, NTRK3, PIANP, MAGI2, CACNG7, SLC45A1, TRIM9, PHF21B, PCDHGC5, ATP6V0E2, GDI1,
PCDHGB3, PCDHGA1, GADD45G, PCDHGA7, GPM6A, RAB9B, SHISA7, ANKRD24, ATL1, THRA, FAM13C, NCAM1, DNAJC18, INKA2, PCDHGB4, PCDHGA8, GRIA3, MEIS3, ARHGDIG, SERP2, CELF5, PDZD4, B3GAT1, SHC2, VXN,
PCDHGA11, PCDHGA10, C2orf80, PCDHGC4, FAM131B, NACC2, CLIP3, CTNND2, NFIX, PCDHGA5, PCDHGB1, ADGRL3, CRMP1, POU6F1, KCND3, PCDHGA6, PCDHGB6, RTN1, PLPPR2, STX1B, MIR9-1HG, DACT3, NOVA1, PCDHGB5, PNMA8C,
CADM4, ADAM22, RNF112, HEPACAM, APBB1, KIF5C, FXYD6, KCNB1, LSAMP, VAMP2, GNAZ, APC2, NIM1K, VPS26B, PPP2R2B, PCDHGA4, NLGN2, SYT11, TCEAL2, IGSF21, ATP6V1G2, TMEM240, HEPN1, APBA2, PCDHGA12

Set: LINC01750
